Organism: Mus musculus
Source: Mouse Genome Informatics, Mammalian Phenotype annotations of single-gene genotypes

Genes whose perturbation gives this phenotype (42):
- Cfap65 (cilia and flagella associated protein 65): Cfap65<em1Yqt>/Cfap65<em1Yqt> PMID:34231842
- Lrguk (leucine-rich repeats and guanylate kinase domain containing): Lrguk<Kaos>/Lrguk<Kaos> PMID:25781171
- Csnk2a2 (casein kinase 2, alpha prime polypeptide): Csnk2a2<tm1Dcs>/Csnk2a2<tm1Dcs> PMID:10471512
- Ccdc181 (coiled-coil domain containing 181): Ccdc181<em1Qsh>/Ccdc181<em1Qsh> PMID:39245650
- Pfn3 (profilin 3): Pfn3<em1Hsc>/Pfn3<em1Hsc> PMID:34869336; Pfn3<em2Hsc>/Pfn3<em2Hsc> PMID:34869336; Pfn3<em3Hsc>/Pfn3<em3Hsc> PMID:34869336
- Rimbp3 (RIMS binding protein 3): Rimbp3<tm1Gxu>/Rimbp3<tm1Gxu> PMID:19091768
- Cep131 (centrosomal protein 131): Cep131<Gt(CC0635)Wtsi>/Cep131<Gt(CC0635)Wtsi> PMID:24415959
- Ncoa2 (nuclear receptor coactivator 2): Ncoa2<tm1.2Ipc>/Ncoa2<tm1.2Ipc> PMID:12138202
- Ccdc42 (coiled-coil domain containing 42): Ccdc42<tm1(KOMP)Vlcg>/Ccdc42<tm1(KOMP)Vlcg> PMID:26945718
- Spag17 (sperm associated antigen 17): Spag17<tm1b(KOMP)Wtsi>/Spag17<tm1b(KOMP)Wtsi> PMID:29690537
- Dcaf17 (DDB1 and CUL4 associated factor 17): Dcaf17<tm1.1Assi>/Dcaf17<tm1.1Assi> PMID:29907856
- Hipk4 (homeodomain interacting protein kinase 4): Hipk4<tm1b(KOMP)Mbp>/Hipk4<tm1b(KOMP)Mbp> PMID:32163033
- Actl7a (actin-like 7a): Actl7a<em1Fzh>/Actl7a<em1Fzh> PMID:32923619
- Ccdc28a (coiled-coil domain containing 28A): Ccdc28a<em1Lwa>/Ccdc28a<em1Lwa> PMID:38597936
- Ggnbp2 (gametogenetin binding protein 2): Ggnbp2<Gt(IST12476F10)Tigm>/Ggnbp2<Gt(IST12476F10)Tigm> PMID:28823874
- Rxrb (retinoid X receptor beta): Rxrb<tm1Ipc>/Rxrb<tm1Ipc> PMID:8557197
- Tnp2 (transition protein 2): Tnp2<tm1Wen>/Tnp2<tm1Wen> PMID:11385107
- Spata3 (spermatogenesis associated 3): Spata3<em1Sbbx>/Spata3<em1Sbbx> PMID:33669425
- Fshr (follicle stimulating hormone receptor): Fshr<tm1Saco>/Fshr<tm1Saco> PMID:15973687
- Aurkc (aurora kinase C): Aurkc<tm1Lex>/Aurkc<tm1Lex> PMID:17192404
- Katnal2 (katanin p60 subunit A-like 2): Katnal2<m1Anu>/Katnal2<m1Anu> PMID:29136647
- Tssk3 (testis-specific serine kinase 3): Tssk3<em1Amsa>/Tssk3<em1Amsa> PMID:34623009; Tssk3<em1Osb>/Tssk3<em1Osb> PMID:36306217
- Smap2 (small ArfGAP 2): Smap2<tm1Sata>/Smap2<tm1Sata> PMID:23864717
- Spag4 (sperm associated antigen 4): Spag4<tm1(KOMP)Mbp>/Spag4<tm1(KOMP)Mbp> PMID:26621829
- Tex46 (testis expressed 46): Tex46<em1Ncvc>/Tex46<em1Ncvc> PMID:38516277
- Prm2 (protamine 2): Prm2<em1Hsc>/Prm2<em1Hsc> PMID:27833122; Prm2<em2Hsc>/Prm2<em2Hsc> PMID:27833122
- Fhl5 (four and a half LIM domains 5): Fhl5<tm1Saco>/Fhl5<tm1Saco> PMID:15247423
- Cep78 (centrosomal protein 78): Cep78<em1Xjg>/Cep78<em1Xjg> PMID:36756949
- Cylc1 (cylicin, basic protein of sperm head cytoskeleton 1): Cylc1<em1Chnsr>/Y PMID:38573307; Cylc1<em2Chnsr>/Y PMID:38573307
- Bmi1 (Bmi1 proto-oncogene, polycomb ring finger): Bmi1<tm1Brn>/Bmi1<tm1Brn> PMID:29559852
- Kmt2e (lysine (K)-specific methyltransferase 2E): Kmt2e<tm1Apa>/Kmt2e<tm1Apa> PMID:22069496
- Ccdc157 (coiled-coil domain containing 157): Ccdc157<em1Ymxi>/Ccdc157<em1Ymxi> PMID:38509755
- Gopc (golgi associated PDZ and coiled-coil motif containing): Gopc<tm1.1Tno>/Gopc<tm1.1Tno> PMID:12149515
- H1f7 (H1.7 linker histone): H1f7<tm1Idvd>/H1f7<tm1Idvd> PMID:15710904
- Actl9 (actin-like 9): Actl9<em1Glin>/Actl9<em1Glin> PMID:33626338
- Pdcl2 (phosducin-like 2): Pdcl2<em1Ncvc>/Pdcl2<em1Ncvc> PMID:36278277
- Septin12 (septin 12): Septin12<tm1.1Plk>/Septin12<+> PMID:19359518
- Agbl5 (ATP/GTP binding protein-like 5): Agbl5<tm1.2Ics>/Agbl5<tm1.2Ics> PMID:30635446
- Mfsd6l (major facilitator superfamily domain containing 6-like): Mfsd6l<em1Fzh>/Mfsd6l<em1Fzh> PMID:38909778
- Dpy19l2 (dpy-19 like 2): Dpy19l2<tm1Lex>/Dpy19l2<tm1Lex> PMID:22764053
- Lrrc46 (leucine rich repeat containing 46): Lrrc46<em1Cya>/Lrrc46<em1Cya> PMID:35955660
- Rfx2 (regulatory factor X, 2 (influences HLA class II expression)): Rfx2<tm1.1Wrth>/Rfx2<tm1.1Wrth> PMID:26162102; Rfx2<tm1.2Wrth>/Rfx2<tm1.2Wrth> PMID:26162102

Phenotype: detached acrosome
detachment or loss of adhesion of the acrosome cap from the sperm head nucleus
Identifier: MP:0009231
Synonyms: detached acrosomal granule; detached acrosomal vesicle
Parent terms: is a abnormal acrosome morphology
